microRNA set: positive regulation of retrograde dense core granule transport (GO:1901956)
Species: Rattus norvegicus
Database: miEAA, GO Annotations indirect mature

microRNAs (1):
rno-miR-132-3p
